Disease: STAD syndrome
Species: Danio rerio
Database: Alliance of Genome Resources disease annotations
Description: A syndrome characterized by a skeletal dysplasia consisting of advanced bone maturation, short and dysplastic bones, and disproportionate body measurements; facial dysmorphisms and dental anomalies; and neurodevelopmental delays ranging in severity from isolated fine motor delays to impaired intellectual development that has material basis in heterozygous mutation in the PTBP1 gene on chromosome 19p13.
Identifier: DOID:0070699
Synonyms: Masson-Paccaud-Vitobello syndrome; skeletal dysplasia, tooth anomalies, and developmental delay syndrome; STADS
Parent terms: is a autosomal dominant disease; is a bone development disease; is a syndrome; is a Neurodevelopmental Disorders; is a Tooth Abnormalities
Evidence codes: IEA electronic annotation

Associated genes (2):
- ptbp1a (polypyrimidine tract binding protein 1a): implicated via orthology, IEA based on PTBP1 (Hsa)
- ptbp1b (polypyrimidine tract binding protein 1b): implicated via orthology, IEA based on PTBP1 (Hsa)
